microRNA set: 15891114
Species: Rattus norvegicus
Database: miEAA, miRBase Pubmed precursor

microRNAs (3):
rno-mir-431, rno-mir-433, rno-mir-451
